# CHD2

Organism: Homo sapiens
Source: Harmonizome dataset Pathway Commons Protein-Protein Interactions
Set type: interacting protein
Association: protein-protein associations from low-throughput or high-throughput protein-protein interaction data
Measurement: association by data aggregation

chromodomain helicase DNA binding protein 2. The CHD family of proteins is characterized by the presence of chromo (chromatin organization modifier) domains and SNF2-related helicase/ATPase domains. CHD genes alter gene expression possibly by modification of chromatin structure thus altering access of the transcriptional apparatus to its chromosomal DNA template. Alternatively spliced transcript variants encoding distinct isoforms have been found for this gene. [provided by RefSeq, Jul 2008] (NCBI Entrez Gene Database, 1106)

Genes (53):
ADARB2, ALDH18A1, ALPP, ARID5B, BCKDK, BEND3, CENPV, CHD8, DHX30, EED, FAM120C, GATAD2B, H2BC21, HDAC1, HDAC2, INO80B, MBD3, MTA1, MTA2, NRF1, OGT, PARK7, PARP12, PHB1, PPP1R10,
RANGAP1, RBAK, RBBP4, RBBP7, RREB1, RSBN1, SART1, SIRT7, SPTBN1, SRPK2, STOM, SUMO1, SUMO2, TAF1, TRIM41, TULP3, UBC, WDR33, ZMYND11, ZNF106, ZNF174, ZNF317, ZNF362, ZNF462, ZNF592,
ZNF687, ZNF768, ZSCAN12

Link: http://www.ncbi.nlm.nih.gov/gene/1106
